Organism: Homo sapiens
Source: Harmonizome dataset HMDB Metabolites of Enzymes
Set type: metabolite
Association: protein-metabolite associations by manual literature curation
Measurement: association by literature curation

Genes (34):
APOB, CPT1B, MGLL, DGAT2, MOGAT2, LIPF, APOA1, CPT2, PNLIP, APOE, LIPC, APOA5, MOGAT3, P4HB, LIPG, SLC27A1, LIPA, PNLIPRP2, CES1, PNLIPRP1, PNPLA4, APOA4, PNPLA3, CEL, LIPE,
MOGAT1, DGAT1, LPL, PLB1, MTTP, CPT1A, APOC3, CD36, CETP

Gene set: TG(22:1(13Z)/20:3n6/18:3(6Z,9Z,12Z))
Link: http://www.hmdb.ca/metabolites/HMDB51717
